Organism: Homo sapiens
Source: GenCC gene-disease validity submissions

Genes (1):
- CEACAM16 (CEA cell adhesion molecule 16, tectorial membrane component): strong (autosomal dominant, Labcorp Genetics (formerly Invitae)) PMID:21368133 PMID:25080593

Disease: autosomal dominant nonsyndromic hearing loss 4B
Identifier: MONDO:0013823
